# PMC7772531-mmc1.xlsx-DOWN LGG - UP ACBRI371-Pertussis

Organism: Homo sapiens
Source: Enrichr library Rummagene signatures
Set type: gene sets mined from supplementary tables of open-access papers
Resource: https://rummagene.com/

Labelled up (16):
C1QA C1QB C1QC C1S CD14 CXCL5 CXCL6 FOS IL1A IL1B IRAK4 ITGB2 LY96 MAPK10 MAPK13 TLR4

Study: PMC7772531
